GO term: intracellular cholesterol transport
Species: Sus scrofa
Database: Gene Ontology annotations
Description: The directed movement of cholesterol, cholest-5-en-3-beta-ol, within cells.
Identifier: GO:0032367
Parent terms: is a cholesterol transport; is a intracellular sterol transport
Child terms with annotated genes: receptor-mediated endocytosis involved in cholesterol transport (2); vesicle-mediated cholesterol transport (5); lysosome to ER cholesterol transport (4)
Aspect: biological process
Evidence codes: IBA biological aspect of ancestor; IEA electronic annotation; ISS sequence or structural similarity

Genes annotated directly (5):
- NPC1 (NPC intracellular cholesterol transporter 1): involved in, IEA; ISS
- NPC2 (NPC intracellular cholesterol transporter 2): involved in, IEA; ISS; IBA
- RAB11A (RAB11A, member RAS oncogene family): involved in, ISS
- STAR (steroidogenic acute regulatory protein): involved in, ISS; IBA
- STARD4 (StAR related lipid transfer domain containing 4): involved in, IEA; IBA

Genes annotated directly: involved in, IEA (9):
GRAMD1C, OSBP, GRAMD1B, TSPO2, RELCH, ABCG1, SERAC1, VPS4A, ABCA1

Further genes annotated to more specific terms (10):
VPS53, OSBPL1A, VPS54, LDLRAP1, LDLR, VPS51, TPCN2, DCTN1, RILP, PIP4K2A
